Disease: Snoring
Species: Homo sapiens
Database: DisGeNET, all sources
UMLS: C0037384
Class: Sign or Symptom

Score 0.1 to 0.3 (5):
EDN1, GNAI3, PLCB4, AHDC1, GPR101

Score below 0.1, mostly text-mined (18):
MAP6, ACP3, APOE, ARSA, CKB, CRP, DMD, GH1, REG3A, TNF, ASAP2, MRPS30, PAPOLA, PDAP1, TUSC2, REM1, ASAP1, MTPAP
